tail peripheral nervous system
Mus musculus, Alliance of Genome Resources curated wild-type expression

Identifier: EMAPA:18370
Parent terms: part of peripheral nervous system; part of tail nervous system
Child terms with annotated genes: tail ganglion (71); tail nerve (3)
Aspect: anatomical structure

Genes expressed here (1):
- Pcbp3 (poly(rC) binding protein 3): (TS22, RNA in situ) PMID:12466854

Further genes annotated to more specific terms (74):
Gstm5, Zfp536, Lad1, Slc25a46, Med25, Ifi44l, Utp4, Snap91, Mdk, Dbr1, Hsd17b7, Arxes1, Arhgap39, Shisa4, Lrrc42, Trip4, Mecp2, Atp6v1b1, Prmt1, Sdc1, Tubg2, Atp1a2, Dcun1d5, Mapk1ip1, Riox2,
Armh4, Mmgt1, Ywhab, Bmerb1, Ppm1h, Mprip, Psma3, Ehd3, Cflar, Ngly1, Nefm, Msh2, Asns, Cabp4, Arpp21, Ciapin1, Cisd1, Rmp64, Dnajb6, Prkar1a, Fchsd2, Zfp772, Lrrn1, Lypla2, Cenpo,
Pex5, Wasf3, Cep68, Mrps30, Zfp184, Gcnt1, Ccm2, Abhd11, Cntn2, Nxt1, Rheb, Nipal3, Reps1, Agk, Kri1, Taf13, Ankmy2, Echdc2, Pja2, Rb1cc1, Ipo13, Sergef, S100a10, Adipor2
